# Klhl41

Organism: Mus musculus
Source: miEAA, miRTarBase mature

microRNAs (9):
- mmu-miR-10b-5p
- mmu-miR-706
- mmu-miR-5135
- mmu-miR-665-3p
- mmu-miR-10a-5p
- mmu-miR-3082-5p
- mmu-miR-292a-5p
- mmu-miR-339-5p
- mmu-miR-290a-5p
